# Golgi organization (GO:0007030)

Organism: Rattus norvegicus
Source: miEAA, GO Annotations indirect mature

microRNAs (2):
- rno-miR-17-5p
- rno-miR-290
